Transcription factor: ZMAT4 (zinc finger matrin-type 4)
Species: Homo sapiens
Database: ChEA3 tissue library, muscle
Content: genes co-expressed with the factor in samples of this tissue

Co-expressed genes (299):
CADPS, CXXC4, FGD6, RAB3IP, DNAJC6, PKP2, MYOCD, ILDR2, PRICKLE1, EPB41L3, TRIM24, ARHGAP42, ERC2, TJP1, DENND5B, NUDT4, GRIP1, DOK6, NLK, KIF21A, CDH2, MARK1, XPR1, GCNT2, DAB1,
MYL4, HCN4, FIGN, CTNND2, SEC61A2, DIP2B, SLC38A1, NEBL, RP11-415I12.2, ZC4H2, ZNF608, RBPMS2, PPP1R13B, GFY, RYR2, TBX20, SNAP91, AL121578.5, LAPTM4B, ITSN1, CIMAP3, CACNB2, RBPMS, PDLIM1P4, MATCAP2,
CXADR, SORBS2, SAMTOR, SLC8A1, ATP1B2, AFF2, DPP3P2, SH3GL3, DPY19L2P1, APOBEC4, TMEM200C, TOX, GATA4, CCNJL, DLG3, EZR, REST, RP11-93M12.1, NLGN1, PRKCZ, LDHB, PCDH7, MTUS2, PFKP, MID1,
ARHGEF9, CYFIP2, SPHKAP, ISOC1, COX6CP13, HDAC1P2, STK39, ASXL3, PLEKHA7, MAPK1IP1L, RALYL, ERBB4, GPRIN3, DRC2, RP11-549A6.1, CDK8, DNAH10OS, ISL1, WNK3, MAPK4, EXOC6B, DSP, CUX2, WEE1, CBL,
DAAM1, USP51, PLAGL2, TDRP, KCNMB4, ZNF610, STRBP, KCNC3, TBX5, TANC2, CCDC141, NOL4L, GTF2F2P1, RUNX1T1, EMP2, SLC39A10, KIFAP3, TGFB2, INTS6L, PHF21A, AKIRIN1, SYNPR, POPDC1, DENND5A, MYEF2,
ABAT, SPSB4, FRMD5, SLC30A3, SALL1, CACNA1C, ECM1P2, KCNIP4, TMEM163, ICA1, CBX5, BMP5, SHROOM2, PTPRD, SLIT2, MEF2A, SGPP2, KCNA4, ATP1A1, CHMP4C, FBN2, DNAJC5G, BMP7, SYTL5, RP11-274E6.1,
SYT9, MCC, KCNH7, PDK1, PHC1P1, FGF18, GOLIM4, KIAA1958, NAV1, ARMH4, LGR4, GAPDHP49, PALM2AKAP2, ZMYM3, KDM5B, DCAKD, LRRC53, FAM169A, RASL11B, MACROH2A1, UBXN2B, CCDC160, RBFOX2, PDK3, ETV1,
F11R, CTTNBP2, OR5BH1P, RP11-8P13.1, CORIN, NSUN7, KCNJ5, GATA6, KRT8P24, MYRFL, GJA3, MLLT11, EPHA4, TRPC1, ELAPOR2, NREP, HAND2, KDM6A, RIMKLA, BNIP3P39, SIAH2, UBL5P3, GCNT2P1, TPM3P3, MAGI1,
DPY19L2, STRN, ABI2, OR1AA1P, SLC6A16, KIF26B, S1PR1, UBE2H, ZNF827, SGPL1, ADD2, MAP9, TMEM178A, RELN, OGDHL, ST6GAL1, HIGD1AP6, FRMD4B, OXCT1, ACVR1B, ERC1, ADGRL3, EDDM3A, CACHD1, AC080125.1,
SPMIP4, SLC31A1, FHOD3, CDKL2, RPL5P1, PANK3, NHSL1, LRRC49, MTND1P21, CRIPTO, RP11-556G22.1, ZNRF3, KCTD1, CTC-260E6.7, MYL7, CHKA, MYBPC3, MIR1915HG, GDF11, POPDC2, PLEKHA5, PLEKHG4B, RP11-120I21.3, OR2H2, PCDHA8,
ARID3B, MED12L, ATF7IP2, ENTPD4, SUPT20H, RP11-98H4.4, FERMT1, CRLS1, RHPN2, SLC16A12, PLXNA4, AC010980.2, OR13K1P, CACNA2D2, ZDHHC23, MPPED2, OR13H1, CLGN, CMTM4, FBXO16, LRRC10, CHN2, SIPA1L2, ADAMTS3, ATP11A,
SYDE2, ALPK2, CSRNP3, TNNT2, PIAS1, FAM241B, GPR19, NOS1AP, PCDHA3, ZNF69, IGF2BP3, SYN1, SENP1, MAP1B, SALL2, XKR6, FXYD6, SDK2, SETD5, ROR1, EPHA7, CDK14, STARD4, LEPROTL1
